# ZNF189 (zinc finger protein 189)

Organism: Homo sapiens
Source: ChEA3 tissue library, urinary
Content: genes co-expressed with the factor in samples of this tissue

Co-expressed genes (300):
ZNF510 PTAR1 ADD3 ZNF214 KLF12 PALS1 PJA2 MED23 PIK3C2A ZSCAN26 SEMA3D PTPRO STX7 ZBTB26 PPM1A ZDHHC17 LIFR PCDH18 TCF12 C2CD5 LGR4 IMPACT FNDC3A KLHL9 KLHL13
CADPS2 ADGRL2 PCM1 BBS10 RCBTB1 CLCN5 SKIC3 FRAS1 TIA1 RCBTB2 PODXL POLR2M GUCY1A1 PTPRG RAP2A ZNF354C ZNF181 SMAD4 ZBTB34 PAFAH1B1 NCOA4 EIF4B RAB11FIP2 ZNF594 CCDC198
ADGRL3 DACH1 RASSF9 KBTBD11 C5orf24 MIER3 THSD7A SLC25A46 ZNF25 SULT1E1 SESN3 CTTNBP2 ANGPT1 HCFC2 SF3B1 SERINC1 C5 ZNF112 AGTR2 KCTD12 AP5M1 NUDT12 TRAPPC13 PHF3 GPC6
WASHC4 FAT4 SLC5A8 FZD4 OPCML ZBTB10 MAP3K1 CNTN1 TFEC RP11-366M4.14 GUCY1B1 BCL2 NEBL FERMT2 CFAP43 DHX40 CXCL12 ZNF84 FAM8A1 TMEM263 WDR11 NAALAD2 FREM1 RFX3 CLIC5
OSBPL8 PRKAR1A CRNKL1 PRKD1 LRRK2 ERBB4 TMX4 QKI ATG2B RHOBTB1 UTRN DOK6 ST6GALNAC3 RNF20 DSEL CARMIL1 TIGD7 BLOC1S5-TXNDC5 RASSF8 CYP7B1 CHM BIVM RBAK INVS RANBP6
SH3BGRL NEO1 ZNF879 CASD1 PABIR1 DMTF1 ITGA9 TRAPPC8 ZFP2 KLHDC10 FBN2 PELI2 BIVM-ERCC5 GPRASP2 SPIN1 ZFP1 APLNR ZNF770 LCA5 LZTFL1 FBXL3 PCMTD2 SP3 MYH10 CGGBP1
FKTN ZNF449 RECK LIN7A APPBP2 ZNF664 FZD1 MAT2B TMED10 SAMTOR MATR3 DZIP1 AFP NID1 CANX ZBTB14 ZKSCAN8 ETNK1 SEL1L PDGFD MIOS LANCL1 IPO8 MPDZ IQGAP2
CBX5 RAPGEF5 HNF4G ZNF572 SPART MAPK1 ZNF627 FMNL2 TP53BP1 PNMA8A SMARCAD1 SLC39A9 PRKAR2B PRLR RP11-407N17.3 KAT14 IFT80 MIB1 ATXN7L3B SPTLC2 TUB RNF146 EPB41L5 COPS2 TSPAN12
ZNF132 NKAIN2 FREM2 MANEA ZFP62 CLK4 MTERF2 THNSL1 METTL9 LAMA1 VPS50 ARMH4 PYGO1 ZNF12 DMXL1 ADAMTS16 UBTD2 POLI KIDINS220 PPP3CB HOOK1 LYSMD3 NOX3 EPHA4 RNF144A
EDNRB ADAM22 TCF21 SMAD9 FBXL5 TRAK2 IL17RD NUDT21 PDGFRA ELMOD2 CMTR2 TRIQK UNC5D ZFYVE16 ZNF260 ZDHHC2 TOM1L1 BBS2 TMTC1 HEPH CD164 PDS5B SPATA13 PANK3 PAPPA2
STON1 NBR1 CSRNP3 BNIP3L ZNF248 ATP8A1 ZNF704 VCAN FSTL1 ZNF418 FAM199X CEP120 H2AZ2 ZNF484 BTRC TRIB2 SLC25A36 ZNF782 COL4A4 PEG3 ARNT2 ELP1 EPHA7 SCAF8 GTF2IP4
PRPF39 ZNF24 ZFP37 WDR19 RNF38 KDM3B BCLAF1 PTPRD ASB7 TEX26 ADAMTS15 COPB1 ARPP19 SOCS6 LHFPL3 ALDH1A2 TMEM167A FHIP2A MYEF2 ZFP3 ZNF300 GPC3 IFT88 TNPO1 NOTCH2
